Organism: Homo sapiens
Source: Harmonizome dataset GO Biological Process Annotations 2023
Set type: biological process
Association: gene-biological process associations from curated gene annotations
Measurement: association by literature curation

Genes (16):
- ABL1 (ABL proto-oncogene 1, non-receptor tyrosine kinase)
- BCAR1 (BCAR1 scaffold protein, Cas family member)
- FER (FER tyrosine kinase)
- NELL1 (neural EGFL like 1)
- NR4A3 (nuclear receptor subfamily 4 group A member 3)
- PDGFA (platelet derived growth factor subunit A)
- PDGFB (platelet derived growth factor subunit B)
- PDGFC (platelet derived growth factor C)
- PDGFD (platelet derived growth factor D)
- PDGFRA (platelet derived growth factor receptor alpha)
- PDGFRB (platelet derived growth factor receptor beta)
- PIK3C2A (phosphatidylinositol-4-phosphate 3-kinase catalytic subunit type 2 alpha)
- PLAT (plasminogen activator, tissue type)
- PTPN1 (protein tyrosine phosphatase non-receptor type 1)
- PTPRJ (protein tyrosine phosphatase receptor type J)
- RGS14 (regulator of G protein signaling 14)

Gene list: platelet-derived growth factor receptor signaling pathway
The series of molecular signals generated as a consequence of a platelet-derived growth factor receptor binding to one of its physiological ligands. (Gene Ontology, GO_0048008)
Link: http://amigo.geneontology.org/amigo/term/GO_0048008
